GO term: auxin catabolic process
Species: Arabidopsis thaliana
Database: Gene Ontology annotations
Description: The chemical reactions and pathways resulting in the breakdown of auxins, a group of plant hormones that regulate aspects of plant growth.
Identifier: GO:0009852
Synonyms: auxin breakdown; auxin catabolism; auxin degradation
Parent terms: is a auxin metabolic process; is a hormone catabolic process
Aspect: biological process
Evidence codes: IMP mutant phenotype

Genes annotated directly (1):
- AT1G14130 (2-oxoglutarate (2OG) and Fe(II)-dependent oxygenase superfamily protein): acts upstream of or within, IMP PMID:27651492
